Gene set: submandibular gland duct
Species: Homo sapiens
Database: Harmonizome dataset TISSUES Text-mining Tissue Protein Expression Evidence Scores
Description: The duct of the submandibular salivary gland; it opens at the sublingual papilla near the frenulum of the tongue. (BRENDA Tissue and Enzyme Source Ontology, BTO_0004556)
Set type: tissue
Association: protein-tissue associations from automated text-mining of biomedical literature
Measurement: association by text-mining

Genes (32):
KLK1 AQP5 TUBE1 OTOF P2RY2 ADRA1D PLCB1 STX3 DNAH8 SIGLEC10 PRB3 KNG1 CFTR CA6 RGS4 NPR3 HSPG2 CLDN3 TRPC1 CLDN4 TRPC3 SPTA1 TRPC6 MRAP VIP
TAC1 KRT18 CA2 PCNA PPY AKR1B1 REN
